Structure: type Ib motor neuron
Species: Drosophila melanogaster
Database: Alliance of Genome Resources curated wild-type expression
Description: Any motor neuron (FBbt:00005123) that is synapsed via type Ib bouton to some muscle cell (FBbt:00005074).
Identifier: FBbt:00007679
Parent terms: is a motor neuron
Child terms with annotated genes: larval DA1 motor neuron (34); larval VO2 motor neuron (12); larval VL3/4 motor neuron (12); larval VO1 motor neuron (6); larval DA2 motor neuron (5); larval A1-7-innervating VL3/4 motor neuron (3); larval DO3 motor neuron (1); larval VL1 motor neuron (1); larval DO1 motor neuron (5); larval DO2 motor neuron (5); larval DA3 motor neuron (5); larval LL1 motor neuron (6); larval DO4 motor neuron (1); larval DO5 motor neuron (2); larval VA1 motor neuron (1); larval LT1/LT2 motor neuron (1); larval LT2/LT3 motor neuron (1); larval LT3 motor neuron (1); larval LT3/LT4 motor neuron (1); larval LO1 motor neuron (1); larval SBM motor neuron (1); larval VO3 motor neuron (1); VO4/5 motor neuron (1); VO4-6 motor neuron (1); larval A1-7-innervating VL2 motor neuron (1)

Genes expressed here (1):
- CCAP-R (Crustacean cardioactive peptide receptor): (wandering third instar larval stage, in situ reporter) PMID:30530644

Further genes annotated to more specific terms (53):
- acj6 (abnormal chemosensory jump 6)
- Adf1 (Adh transcription factor 1)
- Alh (Alhambra)
- B-H1 (BarH1)
- B52 (B52)
- bchs (blue cheese)
- beat-Ia (beaten path Ia)
- caps (capricious)
- cas (castor)
- ChAT (Choline acetyltransferase)
- Con (Connectin)
- Cph (Chronophage)
- dpr6 (defective proboscis extension response 6)
- eg (eagle)
- eve (even skipped)
- exex (extra-extra)
- Fas1 (Fasciclin 1)
- Fas2 (Fasciclin 2)
- Fas3 (Fasciclin 3)
- ftz (fushi tarazu)
- futsch (futsch)
- grn (grain)
- gsb-n (gooseberry-neuro)
- hb (hunchback)
- Jra (Jun-related antigen)
- kay (kayak)
- kek6 (kekkon 6)
- Kr (Kruppel)
- lbm (late bloomer)
- Lim1 (LIM homeobox 1)
- Lim3 (Lim3)
- Mad (Mothers against dpp)
- NLaz (Neural Lazarillo)
- nocte (no circadian temperature entrainment)
- Nrg (Neuroglian)
- orb2 (orb2)
- per (period)
- Ptp99A (Protein tyrosine phosphatase 99A)
- RapGAP1 (Rap GTPase activating protein 1)
- ringer (ringmaker)
- robo1 (roundabout 1)
- run (runt)
- side-VIII (sidestep VIII)
- spir (spire)
- Ten-m (Tenascin major)
- tj (traffic jam)
- Toll-6 (Toll-6)
- trol (terribly reduced optic lobes)
- tup (tailup)
- unc-5 (unc-5)
- VGlut (Vesicular glutamate transporter)
- zfh1 (Zn finger homeodomain 1)
- zfh2 (Zn finger homeodomain 2)
